Organism: Arabidopsis thaliana
Source: Gene Ontology annotations
Aspect: molecular function
Evidence codes: IBA biological aspect of ancestor; IEA electronic annotation

Genes annotated directly (1):
- TRANS11 (translocase 11): enables, IEA; IBA

Genes annotated directly: enables, IEA (13):
- AAPT1 (aminoalcoholphosphotransferase 1)
- AAPT2 (aminoalcoholphosphotransferase)
- AT1G43580 (Sphingomyelin synthetase family protein)
- AT3G57220 (Glycosyl transferase family 4 protein)
- AtIPCS1 (Inositol phosphorylceramide synthase 1)
- AtIPCS2 (Inositol phosphorylceramide synthase 2)
- AtIPCS3 (Inositol phosphorylceramide synthase 3)
- CLS (cardiolipin synthase)
- GPT (UDP-glcnac-adolichol phosphate glcnac-1-p-transferase)
- PGP1 (phosphatidylglycerolphosphate synthase 1)
- PGPS2 (phosphatidylglycerolphosphate synthase 2)
- PIS1 (phosphatidylinositol synthase 1)
- PIS2 (Putative CDP-diacylglycerol-inositol 3-phosphatidyltransferase 2)

Further genes annotated to more specific terms (11):
- AT2G02765 (L-aminoadipate-semialdehyde dehydrogenase-phosphopantetheinyl transferase)
- AT2G02770 (4'-phosphopantetheinyl transferase domain protein)
- AT3G01380 (sulfatase and phosphatidylinositolglycan class N domain-containing protein)
- AT3G15830 (phosphatidic acid phosphatase-related / PAP2-like protein)
- PSS1 (phosphatidyl serine synthase family protein)
- AT1G77060 (Phosphoenolpyruvate carboxylase family protein)
- AT2G22530 (Alkaline-phosphatase-like family protein)
- AT3G11470 (4'-phosphopantetheinyl transferase superfamily)
- LAG1 (TRAM, LAG1 and CLN8 (TLC) lipid-sensing domain containing protein)
- AT5G17250 (Alkaline-phosphatase-like family protein)
- ROD1 (phosphatidic acid phosphatase-related / PAP2-like protein)

GO term: phosphotransferase activity, for other substituted phosphate groups
Catalysis of the transfer of a substituted phosphate group, other than diphosphate or nucleotidyl residues, from one compound (donor) to a another (acceptor).
Identifier: GO:0016780
Parent terms: is a transferase activity, transferring phosphorus-containing groups
Child terms with annotated genes: ceramide phosphoethanolamine synthase activity (1); UDP-N-acetylglucosamine-dolichyl-phosphate N-acetylglucosaminephosphotransferase activity (2); carboxyvinyl-carboxyphosphonate phosphorylmutase activity (1); holo-[acyl-carrier-protein] synthase activity (3); phospho-N-acetylmuramoyl-pentapeptide-transferase activity (1); CDP-alcohol phosphatidyltransferase activity (8); phosphatidyltransferase activity (1); sphingomyelin synthase activity (4); ceramide cholinephosphotransferase activity (4); mannose-ethanolamine phosphotransferase activity (3); L-serine-phosphatidylethanolamine phosphatidyltransferase activity (1); L-serine-phosphatidylcholine phosphatidyltransferase activity (1)
